# ZNF704 (zinc finger protein 704)

Organism: Homo sapiens
Source: ChEA3 tissue library, hematopoietic
Content: genes co-expressed with the factor in samples of this tissue

Co-expressed genes (300):
AP000435.3, AC243734.1, RP11-402G3.3, AC023908.1, RP11-50O21.1, ZNF92P2, CHRM2, ELAVL4, CLVS2, FAM167A, RP11-626K17.2, DDC, RP11-60E8.2, RGS5, OR10A6, RP11-281P11.1, IGHV1-45, MYCN, FAM163B, SCG2, PHOX2A, C14orf132, GPR50, RP11-343C2.9, ODAM,
HAND2, SYNPO2, TLX2, MTUS1, PTN, NRCAM, PHYHIPL, MARCHF11, STMN2, TBX3, AC254952.1, PRPH, SHC3, MAB21L1, HOXC5, CTD-2562G15.2, REREP1Y, HMX1, NMNAT2, RP5-994D16.12, KIF21A, MAB21L2, PCDHB4, MAP2, CH17-140K24.5,
ADAMTS19, TAGLN3, LGALS9DP, CTD-2542C24.14, VIP, HRH3, GPN3P1, TH, GPR176, CNTFR, CPLX2, KCNQ2, SLC18A3, AP000349.1, AP000349.2, GAP43, ADAMTS9, LGR5, NIPSNAP2, TRIM67, NEFL, RIMBP2, PLPPR5, GNAO1, KIF5C,
SNAP91, GULP1, MEX3A, TBX2, NKAIN1, PCDHB6, TFAP2B, ASCL1, TPD52, RP11-454L9.2, CHST8, ST8SIA2, SUB1P2, GAL3ST3, POGLUT2P1, CHGA, PRSS3, CNTN2, INA, RP11-170L3.5, CSRNP3, PHF21B, TPBGL, MMP11, DQX1,
RP11-415I12.2, PCDHA8, SYN2, ZNF98, L1CAM, MLLT11, ZNF416, ATP1A3, DOK4, NEFM, NSG2, SPATS1, SCN3B, AC011998.2, PCDHA12, CHRNB2, KIAA0408, HOXC8, AC009014.3, TCEAL7, TUB, MAP1B, FAIM2, PLXNA2, FABP6,
SLC6A15, GNG4, CDK5R2, PRSS12, RP11-424E7.5, DPPA3P1, AF224669.3, DPYSL4, HOXC4, GREM1, TCAF1, SFRP1, UNC5B, PHOX2B, KLHL13, RIMS4, FAM111B, SHCBP1, CCND1, INSRR, SCRT2, CTD-2342N23.2, XKR7, PDHX, RP11-101O6.2,
VGF, RIMKLB, DCX, SLITRK6, AKR1B1P6, SRRM3, EML5, INSM2, GRIA2, IGSF9B, DKK1, CELF3, PCDHA11, SNAP25, CBLN1, EDNRA, OR5AO1P, IGFBPL1, HOXD9, NSG1, HNRNPCL4, SOD1P2, TWIST1, LRRTM1, MCUB,
CEND1, CTD-2272D18.2, SCGN, AC009336.19, SYT1, RP11-656G20.1, RBFOX2, UNC5C, AK3P3, CTCF, SYT4, ISLR2, CACNG7, RASL11B, SLC7A2, NES, DCLRE1CP1, UCHL1, TMEM108, WASHC4, RPSAP47, ADAM23, RTL5, HOXD4, SLC32A1,
CNTN1, DPYSL5, MARK1, RPL26P30, NACAD, PFN2, IL13RA2, SCRT1, LYSMD3, OLFM2, CIAO3, PRELID1P2, PDZD4, VANGL2, PCDHA2, CDK13, CNTD1, GRIN1, WTAP, SELENOI, PPP1R2P4, PLPPR4, PGAM4, KIF26B, SMAD9,
FUNDC2P3, ANK2, KCNC1, GATA3, AC008427.2, TBX20, FAM163A, PCDHA14, HOXD8, ZNF8, COG3, CLHC1, RP1-199H16.6, NETO2, P2RX3, PRPF3, PTPRN, TRIO, ST8SIA3, DGKI, SCG3, HOXD3, RP3-403A15.5, RBP1, PDE4B,
ATOSA, PCDHAC2, FEV, TMEM151B, CAMSAP2, PROX1, SMAD1, SEMA6D, ELAVL3, CEP44, MCC, PGAP1, DPT, ISL1, CRMP1, IGFBP5, RBM22P12, NPY, CEP164P1, VAX2, KIAA1549, RET, JPH4, ATCAY, RGS4,
HMHB1, CPE, AHCY, UNC5A, ALCAM, RP11-705C15.2, RBISP2, ATP6V0CP2, POPDC3, PCDHGC4, CHRNA3, RP11-760D2.4, RP11-709A23.2, FERMT2, PKIA, AC003973.1, AC022182.2, TUBB2B, DCHS1, PDIA2, RP1-19N1.1, RP11-57G22.1, TMEM178B, ZGLP1, RAI2
